receptor internalization (GO:0031623)
Sus scrofa, miEAA, GO Annotations indirect mature

microRNAs (1):
ssc-miR-199a-5p
